Organism: Drosophila melanogaster
Source: Alliance of Genome Resources curated wild-type expression

Genes expressed here (2):
- pHCl-2 (pH-sensitive chloride channel 2): (adult stage, in situ reporter) PMID:27172217
- SecCl (Secretory chloride channel): (adult stage, in situ reporter) PMID:27172217

Structure: adult midgut region R1
Region of the adult midgut located in the thorax. It ends at a position that corresponds to an anatomical hub where the midgut, the crop, and the Malpighian tubules physically interact. It can be subdivided into 2 subregions: R1a, composed of flat enterocytes, and R1b composed of long folded enterocytes.
Identifier: FBbt:00110890
Synonyms: adult midgut A1 region; adult midgut anterior 1 region
Parent terms: is a adult midgut region; part of adult anterior midgut
